Pathway: Amino Sugar Metabolism
Species: Mus musculus
Database: PathWhiz, Enrichment Map gene sets
Identifier: PW000008
Note: members projected from human orthologs

Genes (17):
- Npl (N-acetylneuraminate pyruvate lyase)
- Gfpt1 (glutamine fructose-6-phosphate transaminase 1)
- Amdhd2 (amidohydrolase domain containing 2)
- Gnpnat1 (glucosamine-phosphate N-acetyltransferase 1)
- Hk1 (hexokinase 1)
- Renbp (renin binding protein)
- Gnpda1 (glucosamine-6-phosphate deaminase 1)
- Nanp (N-acetylneuraminic acid phosphatase)
- Nagk (N-acetylglucosamine kinase)
- Slc17a5 (solute carrier family 17 (anion/sugar transporter), member 5)
- Cmas (cytidine monophospho-N-acetylneuraminic acid synthetase)
- Gne (glucosamine (UDP-N-acetyl)-2-epimerase/N-acetylmannosamine kinase)
- Uap1 (UDP-N-acetylglucosamine pyrophosphorylase 1)
- Pgm3 (phosphoglucomutase 3)
- Chit1 (chitinase 1)
- Hexa (hexosaminidase A)
- Nans (N-acetylneuraminic acid synthase (sialic acid synthase))
